Cerebellar Medulloblastoma
Homo sapiens, Harmonizome dataset DisGeNET Gene-Disease Associations

A cerebellum cancer that begins in the lower part of the brain on the floor of the skull. (Human Disease Ontology, DOID_0060104)

Link: https://www.disgenet.org/browser/0/1/0/C4024934
Set type: disease
Association: gene-disease associations curated from genetic association studies
Measurement: genetic association by data aggregation from genome-wide association and other genetic association studies

Genes (13):
APC COL9A1 COL9A2 COL9A3 COMP DICER1 GPR68 HDAC6 KEAP1 MYC NGFR SCN8A TRPC4
